Set: decreased cardiac neural crest cell number
Species: Mus musculus (genes given as human orthologs)
Database: Harmonizome dataset MPO Gene-Phenotype Associations
Description: reduction in the number of cardiac neural crest cells (NCCs), a subpopulation of cranial NCCs originating from the lower hindbrain between the otic placode and third somite; cardiac NCCs migrate to the circumpharyngeal ridge and then into the 3rd, 4th and 6th pharyngeal arches and the cardiac outflow tract (OFT), and contribute to the remodeling of arch arteries, septation of the cardiac OFT, closure of the ventricular septum, and innervation of the cardiac ganglia (Mammalian Phenotype Ontology, MP_0012749)
Link: http://www.informatics.jax.org/searches/Phat.cgi?id=MP:0012749
Set type: phenotype
Association: gene-phenotype associations from phenotyping studies of knockout mice
Measurement: association by various assays depending on phenotype

Genes (1):
CITED2
